Organism: Mus musculus
Source: Gene Ontology annotations
Aspect: biological process
Further genes annotated only to more specific terms: 563
Evidence codes: IMP mutant phenotype

Genes annotated directly (1):
- Rhpn1 (rhophilin, Rho GTPase binding protein 1): acts upstream of or within, IMP (occurs in podocyte foot) PMID:25071083

GO term: plasma membrane bounded cell projection morphogenesis
The process in which the anatomical structures of a plasma membrane bounded cell projection are generated and organized.
Identifier: GO:0120039
Parent terms: is a cell projection morphogenesis
Child terms with annotated genes: neuron projection morphogenesis (558); lamellipodium morphogenesis (8)
